# transcriptionally active chromatin (GO:0035327)

Organism: Caenorhabditis elegans
Source: WormEnrichr library Coexpression Predicted GO Cellular Component 2018
Set type: genes predicted for the term from their co-expression with genes already linked to it

Genes (93):
ani-1, apc-1, apr-1, aspm-1, cam-1, cdk-1, cec-3, cid-1, cpsf-1, ctf-4, dcap-2, div-1, dpy-28, dsh-2, efl-1, F13B12.1, fbxl-2, flh-1, fzy-1, gfi-3, gon-4, hcf-1, hcp-6, him-17, hira-1,
hsr-9, icp-1, ify-1, imp-1, isw-1, lex-1, lin-13, lin-35, lin-53, lin-65, lmn-1, lrr-1, mcm-2, mcm-3, mcm-4, mog-1, nasp-2, ndc-80, nop-1, npp-10, nrde-3, paa-1, patr-1, pcn-1, pfs-2,
pir-2, plrg-1, pole-1, pqe-1, pri-1, prp-31, prp-8, rgr-1, row-1, rpa-1, rpb-2, rrf-1, rsa-1, rtfo-1, sdc-1, sftb-1, sir-2.1, smc-3, smc-4, soap-1, spt-5, srgp-1, srrt-1, swsn-2.2, syf-3,
tads-1, taf-1, tba-1, tba-2, tftc-3, tim-1, tlf-1, tlk-1, top-2, ubq-1, ubr-5, unc-40, utx-1, wdr-5.1, xpo-1, Y67H2A.10, zen-4, zyg-12
